Signature: Kidney_Fraipont05_14genes_DiscriminatingRecurringFromNonRecurringCarcinomas
Species: Homo sapiens
Database: GeneSigDB
Description: TABLE 3. Identity of the set of genes discriminating recurring from nonrecurring carcinomas
Tissue: Kidney
Study organism: Human
Platform: Custom cDNA Array
Source paper: PMID 15613424, Table31

Genes (11):
- ACTG1 (actin gamma 1)
- ATF1 (activating transcription factor 1)
- CDKN2A (cyclin dependent kinase inhibitor 2A)
- ECE1 (endothelin converting enzyme 1)
- FOS (Fos proto-oncogene, AP-1 transcription factor subunit)
- GZMA (granzyme A)
- IL2RG (interleukin 2 receptor subunit gamma)
- ITGB2 (integrin subunit beta 2)
- PRKCSH (PRKCSH beta subunit of glucosidase II)
- PTPN2 (protein tyrosine phosphatase non-receptor type 2)
- TLN1 (talin 1)
